Organism: Mus musculus (genes given as human orthologs)
Source: Harmonizome dataset MPO Gene-Phenotype Associations
Set type: phenotype
Association: gene-phenotype associations from phenotyping studies of knockout mice
Measurement: association by various assays depending on phenotype

Genes (42):
AFDN, AMN, CHRD, CRIPTO, CUBN, DAXX, DCTN1, DDX11, DNMT1, EPB41L5, FGF8, FGFR1, FN1, HSD17B12, KAT2A, LEFTY2, MAP4K4, MDM4, MESP1, MESP2, MIB1, MTHFD1, NCSTN, NODAL, PALB2,
PDGFRA, PDPK1, PLK4, POGLUT1, PRKCI, PSEN1, PTK2, QKI, RAC1, RBM3, RIPPLY2, SCX, SLC34A2, TBXT, TCF7L1, VCL, WNT3A

Gene set: failure of somite differentiation
disorganized or absent somite tissue or somite pattern in development (Mammalian Phenotype Ontology, MP_0001690)
Link: http://www.informatics.jax.org/searches/Phat.cgi?id=MP:0001690
